Relations of Homo sapiens NCKAP1L in MSigDB transcription factor motif sets, through Pathway Commons

NCKAP1L has its expression controlled by CEBPG; ELF1; ELK1; SPI1; TFCP2.